vinblastine
Homo sapiens, Probes & Drugs

Targets (45):
- SLCO1B1 (solute carrier organic anion transporter family member 1B1): biochemical pActivity 4.66
- PSMB1 (proteasome 20S subunit beta 1): biochemical pActivity 5.37
- TUBB3 (tubulin beta 3 class III): inhibitor; biochemical pActivity 6.61; cellular pActivity 6.89; drug target
- ALOX15 (arachidonate 15-lipoxygenase): biochemical pActivity 5.3
- TUBB2A (tubulin beta 2A class IIa): inhibitor; biochemical pActivity 6.61; cellular pActivity 6.89; drug target
- TUBB4A (tubulin beta 4A class IVa): inhibitor; biochemical pActivity 6.61; cellular pActivity 6.89; drug target
- HIF1A (hypoxia inducible factor 1 subunit alpha): biochemical pActivity 7.5
- TUBB1 (tubulin beta 1 class VI): inhibitor; biochemical pActivity 6.61; cellular pActivity 6.89; drug target
- HTT (huntingtin): biochemical pActivity 6.95
- MEN1 (menin 1): biochemical pActivity 4.85
- TUBD1 (tubulin delta 1): binding agent
- TUBE1 (tubulin epsilon 1): binding agent
- MAOB (monoamine oxidase B): biochemical pActivity 4.11
- SLCO1B3 (solute carrier organic anion transporter family member 1B3): biochemical pActivity 4.54
- MAPT (microtubule associated protein tau): biochemical pActivity 4.55
- TUBB (tubulin beta class I): binding agent, inhibitor
- TUBA1C (tubulin alpha 1c): inhibitor; biochemical pActivity 6.61; cellular pActivity 6.89; drug target
- RECQL (RecQ like helicase): biochemical pActivity 4.55
- PTGS1 (prostaglandin-endoperoxide synthase 1): biochemical pActivity 5.03
- ABCC4 (ATP binding cassette subfamily C member 4 (PEL blood group)): cellular pActivity 4.46
- TUBB8 (tubulin beta 8 class VIII): inhibitor; biochemical pActivity 6.61; cellular pActivity 6.89; drug target
- PSMB5 (proteasome 20S subunit beta 5): biochemical pActivity 5.34
- TBXAS1 (thromboxane A synthase 1): cellular pActivity 5.73
- ABCB1 (ATP binding cassette subfamily B member 1): biochemical pActivity 5.7; cellular pActivity 4.75
- TUBA4A (tubulin alpha 4a): inhibitor; biochemical pActivity 6.61; cellular pActivity 6.89; drug target
- TUBA3C (tubulin alpha 3c): inhibitor; biochemical pActivity 6.61; cellular pActivity 6.89; drug target
- ABCB11 (ATP binding cassette subfamily B member 11): cellular pActivity 4.21
- KMT2A (lysine methyltransferase 2A): biochemical pActivity 4.85
- LMNA (lamin A/C): biochemical pActivity 5.55
- TUBG1 (tubulin gamma 1): binding agent
- ABCC1 (ATP binding cassette subfamily C member 1 (ABCC1 blood group)): cellular pActivity 4.52
- TUBB6 (tubulin beta 6 class V): inhibitor; biochemical pActivity 6.61; cellular pActivity 6.89; drug target
- BETA-TUBULIN: biochemical pActivity 6.0
- TUBA1B (tubulin alpha 1b): inhibitor; biochemical pActivity 6.61; cellular pActivity 6.89; drug target
- JUN (Jun proto-oncogene, AP-1 transcription factor subunit): other
- TUBB2B (tubulin beta 2B class IIb): inhibitor; biochemical pActivity 6.61; cellular pActivity 6.89; drug target
- KDM4E (lysine demethylase 4E): biochemical pActivity 4.8
- ABCC2 (ATP binding cassette subfamily C member 2): cellular pActivity 4.68
- ABCB1B: cellular pActivity 5.1
- PSMB2 (proteasome 20S subunit beta 2): biochemical pActivity 5.07
- CYP3A4 (cytochrome P450 family 3 subfamily A member 4): biochemical pActivity 4.58
- TUBA1A (tubulin alpha 1a): biochemical pActivity 6.89
- RORC (RAR related orphan receptor C): biochemical pActivity 4.95
- TUBA3E (tubulin alpha 3e): inhibitor; biochemical pActivity 6.61; cellular pActivity 6.89; drug target
- TUBB4B (tubulin beta 4B class IVb): inhibitor; biochemical pActivity 6.61; cellular pActivity 6.89; drug target
